regulation of Ras protein signal transduction
Caenorhabditis elegans, Gene Ontology annotations

Any process that modulates the frequency, rate or extent of Ras protein signal transduction.

Identifier: GO:0046578
Parent terms: is a regulation of small GTPase mediated signal transduction
Regulates: regulates Ras protein signal transduction
Child terms with annotated genes: positive regulation of Ras protein signal transduction (8); negative regulation of Ras protein signal transduction (13)
Aspect: biological process
Evidence codes: IBA biological aspect of ancestor

Genes annotated directly (1):
- syd-1 (Rho GTPase-activating protein syd-1): involved in, IBA

Further genes annotated to more specific terms (21):
- cdf-1 (Cation diffusion facilitator family protein 1;Zinc transporter 1)
- chd-3 (Chromodomain-helicase-DNA-binding protein 3 homolog)
- dpl-1 (Transcription factor dpl-1)
- efl-1 (E2F/DP family winged-helix DNA-binding domain-containing protein)
- gap-1 (C2 domain-containing protein;GTPase Activating Protein family;Ras GTPase-activating protein gap-1)
- gap-2 (Ras GTPase-activating protein gap-2)
- gei-4 (BZIP domain-containing protein)
- hda-1 (Histone deacetylase 1)
- hpl-1 (Chromobox protein homolog hpl-1)
- hpl-2 (Chromobox protein homolog hpl-2)
- ksr-1 (Kinase suppressor of Ras A)
- let-765 (Protein strawberry notch homolog)
- lin-15B (Protein lin-15B)
- lip-1 (Dual specificity protein phosphatase lip-1)
- ptp-2 (Tyrosine-protein phosphatase non-receptor type ptp-2)
- rgef-1 (Ras guanyl-releasing protein 3)
- riok-1 (Serine/threonine-protein kinase RIO1)
- soc-2 (Leucine-rich repeat protein soc-2)
- sra-13 (Serpentine receptor class alpha-13)
- sur-7 (SUppressor of activated let-60 Ras)
- tap-1 (TGF-beta-activated kinase 1 and MAP3K7-binding protein 1)
